Organism: Homo sapiens
Source: Harmonizome dataset Pathway Commons Protein-Protein Interactions
Set type: interacting protein
Association: protein-protein associations from low-throughput or high-throughput protein-protein interaction data
Measurement: association by data aggregation

Genes (885):
ABCC1 ABCC8 ABCG2 ABR ACAP2 ACOT11 ACTB ACTN4 ACTR1A ADAM10 ADCY1 ADCY10 ADCY2 ADCY3 ADCY4 ADCY5 ADCY6 ADCY7 ADCY8 ADCY9 ADRA2A ADRA2C ADRM1 AGK AHNAK
AIDA AKAP5 AKT1 AKT1S1 ALB ALDH18A1 ALDOA ALPG ALPP ANGPT2 ANKAR ANKRD11 ANPEP ANXA1 ANXA11 ANXA2 ANXA3 ANXA4 ANXA5 ANXA6 ANXA7 ANXA9 AP1G1 AP1M2 AP2A1
AP2B1 AP3D1 APCS AR ARAP1 ARCN1 ARF1 ARF4 ARHGAP35 ARHGAP8 ARHGEF10L ARL1 ARL2 ARL6IP1 ARL8A ASAH1 ASPH ASPSCR1 ATG5 ATG7 ATM ATP1A1 ATP4A ATP5F1A ATP6V0C
ATP6V0D1 ATP6V1A ATP6V1B2 ATP6V1C1 ATP6V1C2 ATP6V1D ATP6V1E1 ATP6V1G1 ATP6V1G2 ATP6V1H BAZ1A BAZ1B BCAP29 BCAP31 BCAR1 BCCIP BEGAIN BET1 BIN1 BLK BLOC1S5 BLOC1S6 BOLA2 BPNT1 BSG
C1QBP CAB39 CACYBP CADPS2 CALB1 CALCOCO2 CALM1 CALR CALU CAMK2A CANX CASK CASR CBX1 CCDC50 CCND1 CCR5 CD247 CD3D CD3E CD3G CD4 CD47 CDC42 CDC42BPB
CDC5L CDIPT CDK1 CDK4 CDK5 CENPV CEP290 CEP76 CFL1 CHCHD3 CHD3 CHD4 CHMP1A CHMP1B CHMP2A CHMP5 CHP1 CISD2 CKAP5 CKB CKM CKMT1A CLTA CLTC CMKLR2
CNN2 CNP CNPY3 CNR1 CNTNAP2 COG3 COG4 COMMD3 COPA COPB1 COPB2 COPE COPG1 COPZ1 CORO1C CPLX1 CPM CPNE1 CPNE3 CRHR1 CRISPLD2 CSNK1A1 CSNK1A1L CSNK2A2 CTNNB1
CTNND1 CXCR3 CXCR4 CYC1 DCD DCTN1 DCTN2 DCTN3 DCTN4 DDAH1 DGKK DGKQ DIAPH1 DIDO1 DNAJA1 DNM1 DNM2 DNMBP DOCK1 DOCK2 DOCK5 DOCK6 DPYSL2 DRC4 DRD3
DSG1 DSG2 DSP DST DTD1 DUSP3 DYNC1H1 DYNC1I2 DYNC1LI2 DYNLL1 ECH1 ECSIT EEF1A1 EEF1G EHD1 EHD4 EIF2B1 EIF2B2 EIF2B3 EIF2B4 EIF2B5 EIF2D EIF5A ELMO1 ELMO3
EMD ENO3 EPB41L2 EPHA2 EPOR EPS8 EPS8L2 EPS8L3 ERC2 ERGIC1 ERGIC3 ERLIN1 ERLIN2 ESR1 EXOC1 EXOC2 EXOC3 EXOC4 EXOC5 EXOC6 EXOC7 EXOC8 F10 F13A1 F8
F9 FAR1 FBXO2 FCN1 FCN2 FCN3 FFAR1 FFAR2 FFAR3 FGD4 FGR FH FKBP1A FLG2 FLNA FLNB FLNC FLOT1 FLOT2 FNBP1L FOLR1 FRMPD3 FSCN1 FYCO1 FYN
GAA GAPDH GBF1 GCN1 GDI1 GDI2 GEMIN2 GEMIN4 GIGYF2 GLI1 GLYR1 GNA11 GNA12 GNA13 GNAI2 GNAI3 GNAL GNAO1 GNAQ GNAS GNAT1 GNAT2 GNAT3 GNB1 GNB2
GNB4 GNG12 GNG2 GOLIM4 GOLPH3 GOPC GOSR1 GOSR2 GPC4 GPR143 GPR39 GPR50 GPRC5A GPSM1 GPSM2 GPSM3 GRB10 GRB2 GRIPAP1 GRK1 GRK2 GRK3 GRK4 GRK5 GRK6
GRK7 GSK3B GSTM1 GUK1 HADHA HADHB HAUS1 HAUS2 HAUS3 HAUS4 HAUS5 HAUS6 HAUS7 HAUS8 HBA2 HCFC1 HCK HCN1 HCN2 HCN3 HCN4 HGS HIRIP3 HLA-C HLA-DRA
HLA-DRB1 HNRNPA0 HNRNPA1 HNRNPA1L2 HNRNPA2B1 HNRNPCL1 HNRNPF HNRNPH1 HNRNPU HOOK1 HRAS HRG HRH4 HRNR HSP90AA1 HSPA1B HSPA5 HSPA6 HSPA8 HSPA9 HSPB1 HTR2A HTT IGF1R IGHG1
ILKAP INS IPCEF1 IQCB1 IQGAP1 IQGAP2 IQGAP3 IRS4 IST1 ITGA11 ITM2C ITPR1 ITPR2 ITPR3 JAK1 KCNJ11 KCNJ3 KCNJ5 KCNJ6 KCNJ9 KIF1A KIF20B KIF2A KIF4A KIF5B
KIFC1 KLC1 KLC2 KLC4 KLHL3 KNG1 LAMP1 LCK LDHAL6A LGALS1 LGALS3BP LGMN LGR5 LIN7C LMO7 LOX LPAR1 LPCAT2 LRCH4 LRP10 LRRC59 LRRFIP2 LTN1 LYN LYPD3
MAD2L1 MAG MAP1B MAP2K3 MAP2K4 MAPK1 MAPK14 MAPK3 MAPK7 MAPK8 MAPK8IP3 MAPKAPK3 MAPRE1 MARK2 MASP1 MASP2 MBL2 MCM2 MDH1 MISP MOSPD2 MRPL16 MSR1 MT1A MTNR1A
MTNR1B MTOR MVP MYH9 MYO1C MYO7B MYOF NAP1L1 NAPG NCAPG NCF1 NCF2 NEDD1 NEFM NEXN NFATC2 NFATC3 NGB NIBAN2 NOS3 NRAS NRBP1 NSF NSMCE3 NUCB1
NUDC NUDT3 NUMA1 NUP188 NUP50 OPRD1 OPRM1 OSBP OSBPL10 OXCT1 PACSIN3 PAFAH1B1 PCK1 PCM1 PCP4 PCP4L1 PDCD4 PDCD6 PDCD6IP PDE6D PDIA6 PDS5A PDS5B PEA15 PEBP1
PF4 PFDN2 PGAM1 PGAM5 PGD PGK1 PGR PGRMC1 PHB1 PHB2 PI4KA PIK3C2B PIK3R1 PIN1 PITPNA PITPNB PKM PKN2 PLA2G4A PLA2G4B PLCG1 PLEC PLEK2 PLEKHA2 PLEKHA5
PLEKHA7 PLEKHF2 PLEKHG3 PLEKHH1 PLG PLIN3 PLK1 PLS1 PPM1A PPM1G PPP1CA PPP1CB PPP1R12A PPP1R7 PPP1R9B PPP2CA PPP3CB PPP3R1 PPP4R3A PPP5C PRAF2 PRDX1 PRKAB1 PRKAG1 PRKAR1A
PRKAR1B PRKAR2A PRKAR2B PRKCA PRKCB PRKCD PRKCG PRKDC PSEN1 PSMA1 PSMA2 PSMA3 PSMA4 PSMA5 PSMA6 PSMA7 PSMB1 PSMB2 PSMB3 PSMB5 PSMB6 PSMB7 PTH1R PTK2 PTK2B
PTP4A1 PTPN1 PTPN11 PTPRU PXN QDPR RAB10 RAB11B RAB13 RAB14 RAB17 RAB18 RAB19 RAB1A RAB21 RAB23 RAB2A RAB33B RAB35 RAB3C RAB3GAP1 RAB43 RAB5A RAB5B RAB5C
RAB6A RAB7A RAB8A RAB9A RABAC1 RABEP1 RABL3 RABL6 RAC1 RACGAP1 RACK1 RAD52 RAI14 RALA RALB RAN RANBP1 RANBP17 RANGAP1 RAP1A RAP1GDS1 RAP2B RAPGEF3 RAPGEF4 RASD1
RASGRP2 RASL11A RBMX RBX1 RCN1 RCN2 RECQL4 RGS1 RGS10 RGS11 RGS12 RGS13 RGS14 RGS16 RGS17 RGS18 RGS19 RGS2 RGS20 RGS21 RGS3 RGS4 RGS5 RGS6 RGS7
RGS8 RGS9 RHEB RHOA RHOB RHOC RHOT1 RHOT2 RIC8A RIF1 RIMS1 RINT1 RMND1 RNH1 RPA2 RPL17 RPS6KA5 RRAS2 RRBP1 RSF1 RSU1 RTN3 RTN4RL2 S1PR1 S1PR2
S1PR3 S1PR4 S1PR5 SACK1B SACK1H SACM1L SAR1A SCAMP1 SCAMP2 SCAMP3 SCARB2 SCFD1 SCFD2 SCP2 SDF4 SEC16A SEC22B SEC23A SEC31A SEC61A1 SEC61B SEL1L SEPTIN10 SEPTIN11 SEPTIN14
SEPTIN2 SEPTIN7 SEPTIN8 SEPTIN9 SERPINH1 SFT2D3 SGK3 SGPL1 SH3BGRL2 SHB SIGMAR1 SKP1 SLC25A3 SLC25A33 SLC30A9 SLC5A3 SMAD2 SMAD4 SMC1A SMC2 SMC3 SMC4 SMN2 SMO SNAP23
SNAP25 SNAP29 SNF8 SNPH SNX1 SNX12 SNX13 SNX14 SNX2 SNX3 SNX4 SNX5 SPARC SPATA24 SPECC1 SPECC1L SPHK1 SPTBN1 SQOR SRC SSBP1 SSTR2 SSTR3 STAG1 STAM
STAMBPL1 STARD10 STARD5 STAT1 STAT3 STEAP3 STOM STOML2 STRN STX11 STX12 STX16 STX17 STX18 STX19 STX1A STX1B STX3 STX4 STX5 STXBP1 STXBP2 STXBP3 SVIL SVOPL
SWAP70 SYK SYN2 SYNE2 SYNJ2BP SYT5 TACC2 TAGLN2 TAP1 TAP2 TBC1D4 TEC TFRC THAP7 THBS1 TJP1 TJP2 TLN1 TLN2 TM9SF1 TMED10 TMEM33 TMOD3 TNFAIP8 TOM1
TP53BP2 TPI1 TPM1 TPX2 TRAPPC3 TRAPPC4 TRIM21 TRIM24 TRIM28 TRIM69 TRRAP TSHR TUBA1A TUBA1B TUBA1C TUBA4A TUBA4B TUBB TUBB2A TUBB3 TUBB4B TUBB6 TUBB8 TUBG1 TWF2
TXLNA TXLNG UBC UBE2K UBE2V1 UBE3B UCHL1 UCHL3 UHRF1 ULK3 UNC93B1 URGCP USE1 USH1C USP8 USP9X VAC14 VAMP1 VAMP2 VAMP3 VAMP7 VAMP8 VAPA VAPB VASP
VAV2 VIPAS39 VIPR1 VPS16 VPS18 VPS25 VPS26A VPS28 VPS29 VPS33A VPS33B VPS35 VPS36 VPS37B VPS4A VPS4B VPS51 VTA1 VTI1A WASF1 WASF2 WASHC2A WASL XPO4 XPO7
XPOT YBX1 YES1 YWHAB YWHAQ ZFPL1 ZFYVE1 ZW10 ZWILCH ZWINT

Gene list: GNAI1
guanine nucleotide binding protein (G protein), alpha inhibiting activity polypeptide 1. Guanine nucleotide binding proteins are heterotrimeric signal-transducing molecules consisting of alpha, beta, and gamma subunits. The alpha subunit binds guanine nucleotide, can hydrolyze GTP, and can interact with other proteins. The protein encoded by this gene represents the alpha subunit of an inhibitory complex. The encoded protein is part of a complex that responds to beta-adrenergic signals by inhibiting adenylate cyclase. Two transcript variants encoding different isoforms have been found for this gene. [provided by RefSeq, Jan 2012] (NCBI Entrez Gene Database, 2770)
Link: http://www.ncbi.nlm.nih.gov/gene/2770
